Organism: Mus musculus
Source: miEAA, NPInter mature

microRNAs (8):
mmu-miR-291a-3p, mmu-miR-294-3p, mmu-miR-295-3p, mmu-miR-302b-3p, mmu-miR-302d-3p, mmu-miR-5127, mmu-miR-532-5p, mmu-miR-6339

microRNA set: NONMMUG040820
